Organism: Homo sapiens
Source: Harmonizome dataset Reactome Pathways 2024
Set type: pathway
Association: protein-pathway associations from curated pathways
Measurement: association by literature curation

Genes (26):
HSPA1A HSP90AA1 HSPA1B HSP90AB1 DNAJB1 COL4A6 CREBBP FKBP4 DEDD2 DNAJB6 HSF1 SERPINH1 EP300 HSPA6 TNFRSF21 HSPA1L HSBP1 CRYBA4 HSPH1 PTGES3 UBB HSPA8 GML MRPL18 HSPA2
RLN1

Gene set: Attenuation phase
Link: https://reactome.org/PathwayBrowser/#/R-HSA-3371568
